Gene list: decreased prolactin level
Species: Mus musculus (genes given as human orthologs)
Database: Harmonizome dataset MPO Gene-Phenotype Associations
Description: less than expected concentration of the hormone that stimulates milk secretion (Mammalian Phenotype Ontology, MP_0005138)
Link: http://www.informatics.jax.org/searches/Phat.cgi?id=MP:0005138
Set type: phenotype
Association: gene-phenotype associations from phenotyping studies of knockout mice
Measurement: association by various assays depending on phenotype

Genes (19):
- LHX3 (LIM homeobox 3)
- IRS2 (insulin receptor substrate 2)
- INSM1 (INSM transcriptional repressor 1)
- GHRHR (growth hormone releasing hormone receptor)
- GNRH1 (gonadotropin releasing hormone 1)
- SST (somatostatin)
- SOX2 (SRY-box transcription factor 2)
- UBE2Q1 (ubiquitin conjugating enzyme E2 Q1)
- POU1F1 (POU class 1 homeobox 1)
- TRHR (thyrotropin releasing hormone receptor)
- LATS1 (large tumor suppressor kinase 1)
- CORT (cortistatin)
- NPC1 (NPC intracellular cholesterol transporter 1)
- NPEPPS (aminopeptidase puromycin sensitive)
- PROP1 (PROP paired-like homeobox 1)
- ADCYAP1 (adenylate cyclase activating polypeptide 1)
- ESR1 (estrogen receptor 1)
- PRL (prolactin)
- MARK2 (microtubule affinity regulating kinase 2)
